Disease: ovarian dysgenesis 4
Species: Rattus norvegicus
Database: Alliance of Genome Resources disease annotations
Description: A 46 XX gonadal dysgenesis that has material basis in homozygous mutation in the MCM9 gene on chromosome 6q22.
Identifier: DOID:0080496
Synonyms: 46,XX OVARIAN DYSGENESIS-SHORT STATURE SYNDROME; ODG4
Parent terms: is a autosomal recessive disease; is a 46 XX gonadal dysgenesis
Evidence codes: IEA electronic annotation

Associated genes (1):
- Mcm9 (minichromosome maintenance 9 homologous recombination repair factor): implicated via orthology, IEA based on MCM9 (Hsa)
